ArgR-1 iModulon
Pseudomonas aeruginosa PAO1, iModulonDB, dataset precise411

Regulator: ArgR or Sigma factor X
Function: Arginine catabolism and biosynthesis
Category: Amino Acid and Nucleotide Biosynthesis
Overlap with the known regulon: precision 55%, recall 91%
Method: independent component analysis of an RNA expression compendium
Expression variance explained: 0.52%

Member genes:
- PA0328: hypothetical protein [Cell motility]
- PA0534: hypothetical protein [Amino acid transport and metabolism]
- aotJ (PA0888): arginine/ornithine ABC transporter substrate-binding protein AotJ [Amino acid transport and metabolism]
- aotQ (PA0889): arginine/ornithine ABC transporter permease AotQ [Inorganic ion transport and metabolism]
- aotM (PA0890): arginine/ornithine ABC transporter permease AotM [Amino acid transport and metabolism]
- PA0891: hypothetical protein [Function unknown]
- aotP (PA0892): arginine/ornithine ABC transporter ATP-binding protein AotP [Amino acid transport and metabolism]
- argR (PA0893): transcriptional regulator ArgR [Transcription]
- aruC (PA0895): acetylornithine aminotransferase [Amino acid transport and metabolism]
- aruF (PA0896): arginine N-succinyltransferase subunit alpha [Amino acid transport and metabolism]
- aruG (PA0897): arginine N-succinyltransferase subunit beta [Amino acid transport and metabolism]
- aruD (PA0898): N-succinylglutamate 5-semialdehyde dehydrogenase [Energy production and conversion]
- aruB (PA0899): N-succinylarginine dihydrolase [Amino acid transport and metabolism]
- PA0900: hypothetical protein [Function unknown]
- aruE (PA0901): succinylglutamate desuccinylase [Amino acid transport and metabolism]
- braE (PA1072): branched-chain amino acid ABC transporter permease BraE [Amino acid transport and metabolism]
- braD (PA1073): branched-chain amino acid ABC transporter permease BraD [Amino acid transport and metabolism]
- braC (PA1074): branched-chain amino acid ABC transporter substrate-binding protein BraC [Amino acid transport and metabolism]
- ldcA (PA1818): lysine-specific pyridoxal 5'-phosphate-dependent carboxylase LdcA [Amino acid transport and metabolism]
- PA1819: amino acid permease [Amino acid transport and metabolism]
- PA1855: hypothetical protein
- PA2042: serine/threonine transporter SstT [Amino acid transport and metabolism]
- PA2111: hypothetical protein [Amino acid transport and metabolism]
- gdhB (PA3068): NAD-specific glutamate dehydrogenase [Amino acid transport and metabolism]
- argG (PA3525): argininosuccinate synthase [Amino acid transport and metabolism]
- argF (PA3537): ornithine carbamoyltransferase [Amino acid transport and metabolism]
- PA3934: hypothetical protein [Function unknown]
- PA4364: hypothetical protein [Function unknown]
- PA4496: ABC transporter [Amino acid transport and metabolism]
- gdhA (PA4588): glutamate dehydrogenase [Amino acid transport and metabolism]
- gltB (PA5036): glutamate synthase subunit alpha [Amino acid transport and metabolism]
- PA5152: ABC transporter ATP-binding protein [Amino acid transport and metabolism]
- PA5153: amino acid ABC transporter substrate-binding protein [Amino acid transport and metabolism]
- PA5154: ABC transporter permease [Amino acid transport and metabolism]
- PA5155: amino acid ABC transporter permease [Inorganic ion transport and metabolism]
- arcD (PA5170): arginine/ornithine antiporter [Amino acid transport and metabolism]
- arcA (PA5171): arginine deiminase [Amino acid transport and metabolism]
- arcB (PA5172): ornithine carbamoyltransferase [Amino acid transport and metabolism]
